hsa-miR-4475
Homo sapiens, Harmonizome dataset TargetScan Predicted Nonconserved microRNA Targets

Link: http://www.targetscan.org/cgi-bin/targetscan/vert_70/targetscan.cgi?mirg=hsa-miR-4475
Set type: microRNA
Association: target gene-microRNA associations predicted using nonconserved miRNA seed sequences
Measurement: association by computational motif search

Genes (411):
ABCG2, VWA5A, NEBL, PLGLB2, FAT3, POU3F2, MED20, NOTCH2NLA, TGIF2LX, ANOS1, RPL22, HMCN1, ACTL6B, ZFP28, SSR1, PGAM5, ZNF559-ZNF177, ZNF177, TLR2, FBXO28, RAD1, PLG, INTS2, TRIM14, DDTL,
TUBGCP5, NKD1, GPR155, PDZD11, HNRNPC, CRELD2, SPCS2, PLGLB1, SSTR1, EIF2B3, CLXN, COX20, TMEM201, KLF1, MSX1, ARHGAP42, CSN2, POLQ, SPRR1A, BRCA1, VTN, ZCCHC4, CEP44, LUZP1, ELOA,
IFNA2, PM20D1, TFDP1, CCN5, ERC2, PET117, MAGOHB, CPNE7, DDX21, IFNA8, GEM, MAOB, MPC2, KRT39, PRUNE2, PTAFR, RAP2A, TNFAIP8L2-SCNM1, UBR7, DMRTC1, SRSF7, PRKAR1B, RCC2, VSX1, EML4,
DAPK1, MPZL1, ATP6V0B, DMRTC1B, NPAT, PPP2R5D, UBAC1, RRP1B, HEATR1, SH2B3, FCHO2, MARCKSL1, UNC5A, PDZD7, ALMS1, ZNF140, GRHL2, PADI3, CDC23, MED12L, PCDHB4, SCNM1, YTHDF2, DHCR24, CLPB,
SPTBN4, CTBP2, SOX14, DYNC1I2, PDCL, LIMK2, GLT8D2, PRDM16, FSTL4, FUT6, CCNL2, FBLIM1, CHST4, GRAP, SLC12A4, NR2C1, HAPLN4, ZBED10P, DAZ3, KIF18A, DAZ2, DAZ1, DAZ4, GPR18, ERCC6,
FCSK, CYB5R2, ORC6, SLC39A9, IGFBP2, TMPRSS12, FEN1, DCLK1, DCAF4L2, PTGIS, TTF1, SLK, BTBD8, EGF, IBSP, XCL1, URB2, UTP14C, EGFR, ENSA, ZNF304, MIA3, TICRR, SRSF10, EFTUD2,
NOCT, CCDC150, ABHD6, RABL3, ECM2, LINC02694, RYR3, TDRP, GPR135, TRIM35, PPP1R1A, ZNF397, PNPLA3, PKIG, SIPA1L2, MX1, PRLR, H2BC18, TAB3, MTRNR2L7, AMIGO2, EFNA1, DCX, DCUN1D4, TPD52L1,
SEMA3F, GFRA1, UQCC6, TTR, ADAR, EPHX2, CHCHD7, TRIM13, PARP11, TPM3, ATG13, PRKAA2, ZNF799, TLK2, SLC25A47, GRIA1, ARL2BP, STMN1, KLHL35, NFYB, DNAJC24, RELCH, HINT3, SPMIP4, FEZ1,
ZNF443, KLK4, UGDH, UBE4B, JRK, CYGB, ZNF18, ANGPT2, KCNK13, OLFML1, BAHD1, CD44, ZNF3, TMEM230, GABRA4, ZNF24, ASPH, ZDHHC9, ESR2, MRPL34, ZFY, FCRLA, JPT2, UFM1, AFAP1L1,
MPP3, HYDIN, RIOX2, INPP4A, BLOC1S2, KDM1A, UBA3, MPPED2, MEGF11, LOC100132146, UBA52, NCOA2, TMPPE, CRHR2, ING5, ATP13A3, TSPAN31, GEMIN7, PIGM, RBMXL1, PBX1, HIRIP3, KMT5B, WNT2B, GFRA4,
COX19, RFX5, NACAD, YTHDC2, CS, GOLPH3, GSR, GAREM1, ARL5A, P2RY8, CD1C, OBI1, ZSWIM7, THAP5, SYNJ1, TGIF2LY, NTN1, SPG7, TTC31, DBF4B, ARHGAP28, OXER1, PLAU, GPAT2, PARP1,
TAF7L, API5, C5orf24, USP35, VCAM1, DHODH, ADCY2, PJA2, CYP3A5, AGO1, COL11A1, WDFY2, IRF8, ARFGEF1, SDE2, FANCF, RNASE3, UBL3, ZC3H11A, ZNFX1, PCLO, HIC2, ZNF579, MRPL45, SYT11,
BORCS5, ZDHHC2, GLG1, MROH9, FBLN2, DOK7, TMT1B, HUWE1, LGI2, IL9R, CLU, GTF3C4, ACTR2, NIP7, MDH2, ACOT8, MAD2L1BP, MAZ, KRTAP3-2, TBPL1, DENND11, ABCB5, HSF2BP, ZNF783, GCOM1,
MBP, FHL1, WDR4, GJA5, RGS16, PRKRIP1, PCDH19, GAR1, BCL11A, ZFC3H1, NXT1, SLC35B4, SAR1A, RPGR, CSMD3, SKP1, ARHGAP30, SLC24A3, TSC22D3, ANKRD46, EGFLAM, ZNF792, B3GLCT, PHLDB2, THOC2,
AFAP1L2, ATP11B, MB, ABCG5, PDE4B, HLA-G, SLC2A1, SMARCC2, DOK5, CAD, FAM107B, PCDH15, EFHD1, GPR55, FNDC1, KLHL27, DDX59, KRABD4, CDK4, FXYD3, EEF1AKMT2, NBPF3, EXOC4, SCLY, ARK2N,
NAV3, MLLT11, SRI, ABCF2, ACOT11, CTSC, CLSTN2, NLGN4Y, SYNJ2, AOC2, GSTM3, THRAP3, ARPC4, POU4F2, TMCC1, NSD2, GPR158, CKAP2, CNOT12, RHOQ, SORL1, RNF38, NOX4, KAZALD1, MTSS1,
ITGB1BP2, FLOT2, CYB561D1, SDHA, CARM1, PAPLN, KCNG4, HOXC4, MGRN1, CCL16, TMF1
